# ZBTB14 (zinc finger and BTB domain containing 14) (part 2 of 3)

Organism: Homo sapiens
Source: TFLink, small- and large-scale evidence

Targets, continued:
GNB1, GNB1L, GNB2, GNB4, GNB5, GNE, GNG5, GNG7, GNL1, GNL2, GNL3, GNMT, GNPDA1, GNPNAT1, GNPTAB, GNPTG, GNS, GOLGA1, GOLGA3, GOLGA5, GOLGA7, GOLGA8A, GOLGA8B, GOLIM4, GOLM1,
GOLPH3, GON4L, GON7, GOT1, GPAA1, GPAM, GPANK1, GPAT3, GPAT4, GPATCH8, GPBP1, GPC1, GPC2, GPC3, GPC4, GPCPD1, GPD1L, GPD2, GPHN, GPI, GPM6A, GPR12, GPR137, GPR137B, GPR137C,
GPR146, GPR153, GPR157, GPR158, GPR160, GPR161, GPR176, GPR3, GPR37, GPR6, GPR63, GPR83, GPRC5A, GPRC5B, GPRC5C, GPRIN1, GPS1, GPSM2, GPSM3, GPT2, GPX4, GRAMD1A, GRAMD1B, GRAMD1C, GRAMD2B,
GRAMD4, GRB10, GRB14, GREM2, GRHL1, GRHPR, GRIA2, GRID1, GRID2, GRID2IP, GRIK3, GRIK4, GRIN2A, GRIN2B, GRIN3B, GRINA, GRK2, GRK3, GRK4, GRK5, GRK6, GRM8, GRP, GRPEL1, GRPEL2,
GRSF1, GRTP1, GSAP, GSDME, GSE1, GSG1L, GSK3A, GSKIP, GSPT1, GSR, GSTP1, GSX1, GTF2A1, GTF2E2, GTF2H3, GTF2H4, GTF2H5, GTF2I, GTF2IRD1, GTF2IRD2B, GTF3A, GTF3C2, GTF3C4, GTF3C5, GTPBP1,
GTPBP2, GTPBP3, GTPBP4, GTPBP6, GTPBP8, GUCD1, GUCY1A1, GUCY1A2, GUF1, GUK1, GULP1, GVQW3, GXYLT1, GYG1, GZF1, H1-10, H1-4, H2AC12, H2AC20, H2AC21, H2AC25, H2AC4, H2AX, H2AZ2, H2BC12,
H2BC21, H2BC26, H2BC4, H3-3A, H3C1, H4C1, HAAO, HABP4, HACD1, HACD2, HACD3, HACE1, HACL2, HADH, HAGH, HAGHL, HAND2, HAPLN1, HAPSTR1, HARBI1, HAS3, HASPIN, HAT1, HAUS2, HAUS3,
HAUS4, HAUS5, HAUS8, HBA1, HBEGF, HBQ1, HCFC1, HCFC1R1, HCFC2, HCN2, HCN3, HCRTR1, HDAC10, HDAC2, HDAC3, HDAC4, HDAC5, HDAC6, HDAC7, HDAC9, HDGFL3, HDHD2, HDHD3, HDHD5, HDIP1,
HDLBP, HEATR5A, HEBP1, HEBP2, HECA, HECTD2, HECW1, HECW2, HELZ, HEMK2, HERC3, HERC5, HERPUD1, HERPUD2, HES1, HES2, HES4, HES6, HEXB, HEXD, HEY1, HEY2, HGH1, HGS, HGSNAT,
HHAT, HHEX, HHIP, HIBADH, HIBCH, HIC1, HIF1A, HIGD1A, HILPDA, HINFP, HINT1, HINT2, HINT3, HIP1, HIP1R, HIPK1, HIPK2, HIPK3, HIRA, HIRIP3, HIVEP1, HIVEP2, HK1, HK2, HLA-DMA,
HLCS, HLF, HLTF, HM13, HMCES, HMCN2, HMG20A, HMG20B, HMGA1, HMGA2, HMGB1, HMGB3, HMGCLL1, HMGCR, HMGN1, HMGN2, HMGN3, HMGN4, HMGXB4, HMMR, HMOX1, HMOX2, HMX1, HMX2, HMX3,
HNF4G, HNRNPA0, HNRNPA2B1, HNRNPA3, HNRNPAB, HNRNPD, HNRNPDL, HNRNPF, HNRNPH3, HNRNPL, HNRNPLL, HNRNPM, HNRNPR, HNRNPU, HNRNPUL1, HNRNPUL2, HNRNPUL2-BSCL2, HOMER1, HOMER2, HOMER3, HOOK1, HOOK2, HOOK3, HOXA1, HOXA10,
HOXA11, HOXA13, HOXA4, HOXA5, HOXA6, HOXA7, HOXA9, HOXB2, HOXB5, HOXC9, HOXD1, HOXD11, HOXD13, HOXD3, HOXD8, HP1BP3, HPCAL1, HPCAL4, HPF1, HPGD, HPS1, HPS3, HPS4, HPS6, HPSE,
HRAS, HRH1, HRH2, HRK, HS1BP3, HS2ST1, HS3ST2, HS3ST3A1, HS3ST5, HS6ST1, HS6ST3, HSBP1, HSD11B1L, HSD11B2, HSD17B14, HSD17B4, HSD17B6, HSDL1, HSDL2, HSF1, HSF2, HSF2BP, HSP90AA1, HSP90AB1, HSPA12A,
HSPA14, HSPA2, HSPA4L, HSPA6, HSPA8, HSPA9, HSPB6, HSPD1, HSPE1, HSPE1-MOB4, HSPG2, HTATIP2, HTATSF1, HTR1B, HTR5A, HTR6, HTR7, HTRA1, HTRA2, HTRA3, HUNK, HUS1, HYAL2, HYAL3, HYI,
HYOU1, IAH1, IARS1, IBA57, ICAM5, ICE1, ICE2, ICMT, ID2, ID3, ID4, IDE, IDH1, IDH2, IDH3A, IDH3G, IDI1, IDNK, IDS, IDUA, IER2, IER5, IER5L, IFFO2, IFI27L1,
IFNAR1, IFNAR2, IFNGR2, IFNLR1, IFRD1, IFRD2, IFT140, IFT20, IFT22, IFT25, IFT38, IFT54, IFT70B, IFT81, IFT88, IGDCC4, IGF2, IGF2BP1, IGF2BP2, IGF2BP3, IGF2R, IGFBP2, IGFBP3, IGFBP6, IGFBP7,
IGFBPL1, IGFL4, IGFLR1, IGSF11, IGSF3, IGSF9B, IHH, IKBIP, IKBKB, IKBKG, IKZF1, IKZF2, IKZF3, IL10RA, IL10RB, IL12RB2, IL15RA, IL17D, IL17RA, IL17RB, IL17RD, IL18R1, IL1R1, IL1RAP, IL20RA,
IL4I1, IL4R, IL5, IL5RA, IL6R, IL6ST, ILDR2, ILF3, ILK, ILKAP, IMMP2L, IMMT, IMP4, IMPA1, IMPACT, IMPDH1, IMPDH2, INCA1, ING1, ING2, ING3, ING5, INHA, INHBB, INKA1,
INKA2, INO80C, INO80E, INPP1, INPP4B, INPP5A, INPP5E, INPP5F, INPP5K, INPPL1, INSIG1, INSIG2, INSM1, INSM2, INSR, INSYN1, INSYN2A, INTS1, INTS11, INTS12, INTS13, INTS14, INTS15, INTS5, INTS6,
INTS6L, INTU, IPMK, IPO11, IPO13, IPO5, IPO7, IPO8, IPO9, IQANK1, IQCC, IQCE, IQCH, IQCK, IQGAP1, IQGAP2, IQSEC1, IRAK1, IRF1, IRF2, IRF2BP2, IRF3, IRF4, IRF5, IRF8,
IRGQ, IRS1, IRS2, IRX3, IRX4, IRX5, ISCA1, ISCU, ISG15, ISG20L2, ISL1, ISL2, ISLR2, ISM1, ISM2, ISOC1, IST1, ISYNA1, ITCH, ITGA2, ITGA3, ITGA4, ITGA6, ITGA7, ITGAE,
ITGB1, ITGB1BP1, ITGB3BP, ITGB4, ITGB5, ITGB8, ITM2B, ITPK1, ITPKA, ITPR2, ITPR3, ITPRID2, ITPRIPL2, ITSN2, IVNS1ABP, IZUMO4, JADE1, JADE2, JADE3, JAG1, JAG2, JAGN1, JAK2, JAKMIP1, JARID2,
JDP2, JKAMP, JMJD1C, JMJD4, JMJD6, JMJD8, JMY, JOSD1, JOSD2, JPH1, JPH3, JPT1, JPT2, JRK, JSRP1, JTB, JUN, JUNB, JUND, JUP, KANK1, KANK2, KANK3, KANK4, KANSL1,
KANSL3, KANTR, KARS1, KAT14, KAT2B, KAT6A, KAT6B, KATNA1, KATNAL1, KATNAL2, KATNBL1, KAZALD1, KAZN, KBTBD11, KBTBD2, KBTBD6, KBTBD7, KBTBD8, KCMF1, KCNA1, KCNA2, KCNA3, KCNA4, KCNAB2, KCNB1,
KCNB2, KCNC1, KCNC3, KCNC4, KCNF1, KCNG1, KCNG3, KCNH1, KCNH2, KCNH5, KCNH6, KCNIP2, KCNIP3, KCNJ11, KCNJ2, KCNJ4, KCNJ6, KCNK1, KCNK10, KCNK12, KCNK13, KCNK4, KCNK5, KCNK6, KCNK9,
KCNMA1, KCNN1, KCNN2, KCNQ2, KCNQ4, KCNQ5, KCNS2, KCTD1, KCTD11, KCTD12, KCTD13, KCTD15, KCTD16, KCTD18, KCTD19, KCTD2, KCTD20, KCTD6, KCTD7, KCTD9, KDELR2, KDELR3, KDF1, KDM1A, KDM1B,
KDM2A, KDM2B, KDM3A, KDM4B, KDM4C, KDM5B, KDM6A, KDM6B, KDM7A, KDM8, KDSR, KEAP1, KHDC1, KHDC4, KHDRBS1, KHDRBS3, KHK, KHNYN, KHSRP, KIAA0040, KIAA0232, KIAA0319, KIAA0513, KIAA0753, KIAA0930,
KIAA1217, KIAA1328, KIAA1586, KIAA1671, KIAA1958, KICS2, KIF11, KIF12, KIF13A, KIF17, KIF18A, KIF18B, KIF1A, KIF1B, KIF1C, KIF21A, KIF21B, KIF22, KIF23, KIF26A, KIF26B, KIF27, KIF2A, KIF3A, KIF3C,
KIF4A, KIF5B, KIF7, KIFC1, KIFC2, KIFC3, KIRREL1, KIT, KITLG, KLC1, KLC2, KLC3, KLF10, KLF11, KLF13, KLF14, KLF15, KLF16, KLF2, KLF3, KLF4, KLF5, KLF6, KLF7, KLHDC10,
KLHDC2, KLHDC3, KLHDC8A, KLHL11, KLHL12, KLHL17, KLHL2, KLHL21, KLHL22, KLHL23, KLHL24, KLHL25, KLHL26, KLHL27, KLHL29, KLHL32, KLHL35, KLHL36, KLHL42, KLHL7, KLHL8, KLLN, KLRG1, KLRG2, KMT2B,
KMT2C, KMT2E, KMT5A, KMT5B, KMT5C, KNDC1, KNOP1, KPNA1, KPNA3, KPNA5, KPNB1, KRABD3, KRAS, KREMEN1, KREMEN2, KRI1, KSR1, KSR2, KTI12, KTN1, KXD1, KYAT1, KYAT3, L2HGDH, L3HYPDH,
L3MBTL1, L3MBTL3, L3MBTL4, LACC1, LAGE3, LAMA1, LAMA3, LAMA5, LAMB1, LAMC1, LAMC3, LAMP1, LAMTOR1, LAMTOR4, LANCL2, LAP3, LAPTM4A, LARGE1, LARGE2, LARP1, LARP1B, LARP4, LARP4B, LARP6, LARP7,
LASP1, LATS1, LATS2, LAYN, LBH, LBHD1, LBR, LBX1, LCMT1, LCOR, LCORL, LCP1, LDAF1, LDB1, LDHA, LDHC, LDLR, LDLRAD3, LDLRAD4, LDLRAP1, LEF1, LEKR1, LEMD1, LEMD2, LEMD3,
LENG8, LEPR, LEPROT, LEPROTL1, LETM2, LFNG, LGALS3, LGALS8, LGALSL, LGI2, LGI3, LGMN, LGR5, LHFPL1, LHFPL2, LHFPL3, LHFPL4, LHFPL6, LHPP, LHX1, LHX2, LHX4, LHX6, LHX9, LIFR,
LIG1, LIG3, LIG4, LIMA1, LIMCH1, LIMD1, LIMD2, LIMK1, LIMK2, LIMS1, LIN54, LIN7B, LIN9, LINGO1, LIPA, LIPG, LIPT1, LIPT2, LITAF, LLGL1, LLGL2, LMAN2, LMBR1, LMBRD1, LMBRD2,
LMCD1, LMF1, LMF2, LMNA, LMNB1, LMNTD2, LMO1, LMO2, LMO4, LMO7, LMTK1, LMX1B, LNP1, LNX2, LOC102724159, LONP1, LONRF1, LONRF3, LOX, LPAR1, LPAR3, LPCAT1, LPCAT3, LPGAT1, LPIN2,
LPP, LPXN, LRBA, LRFN2, LRFN3, LRFN4, LRIF1, LRIG1, LRIG3, LRP1, LRP11, LRP12, LRP1B, LRP2, LRP2BP, LRP3, LRP5, LRP6, LRP8, LRPPRC, LRR1, LRRC1, LRRC14, LRRC20, LRRC24,
LRRC27, LRRC3, LRRC34, LRRC36, LRRC37A3, LRRC37B, LRRC4, LRRC40, LRRC41, LRRC42, LRRC45, LRRC47, LRRC57, LRRC58, LRRC59, LRRC61, LRRC63, LRRC7, LRRC75B, LRRC8A, LRRC8B, LRRC8C, LRRC8E, LRRFIP1, LRRFIP2,
LRRK2, LRRN1, LRRN2, LRTOMT, LRWD1, LSM10, LSM12, LSM14A, LSM14B, LSM2, LSM3, LSM4, LSM7, LSR, LTAP1, LTBP1, LTBP3, LTBP4, LUC7L, LUC7L2, LUC7L3, LURAP1, LUZP1, LY6E, LYPD1,
LYPD5, LYPD6, LYPD6B, LYPLA1, LYPLAL1, LYRM1, LYRM2, LYRM9, LYSET, LYSMD2, LYSMD4, LZTR1, LZTS1, LZTS2, LZTS3, M6PR, MACF1, MACIR, MACO1, MACROD1, MACROD2, MACROH2A2, MAD2L1, MAD2L1BP, MAD2L2,
MADCAM1, MADD, MAEA, MAEL, MAF, MAF1, MAFA, MAFF, MAFG, MAFK, MAGEF1, MAGI1, MAGI2, MAGI3, MAGIX, MAGOH, MAK16, MAL2, MALT1, MAML3, MAMLD1, MAN1A1, MAN1A2, MAN1B1, MAN1C1,
MAN2A2, MANBA, MANEA, MANEAL, MANF, MANSC1, MAOB, MAP1A, MAP1B, MAP1LC3B, MAP2, MAP2K2, MAP2K3, MAP2K4, MAP2K5, MAP2K7, MAP3K1, MAP3K10, MAP3K12, MAP3K14, MAP3K15, MAP3K2, MAP3K20, MAP3K3, MAP3K4,
MAP3K5, MAP3K8, MAP3K9, MAP4, MAP4K1, MAP4K2, MAP4K3, MAP4K4, MAP4K5, MAP6, MAP6D1, MAP7D1, MAP7D2, MAPDA, MAPK1, MAPK10, MAPK11, MAPK12, MAPK13, MAPK14, MAPK1IP1L, MAPK3, MAPK4, MAPK6, MAPK7,
MAPK8, MAPK8IP1, MAPK8IP2, MAPK8IP3, MAPK9, MAPKAPK2, MAPKAPK3, MAPKAPK5, MAPRE1, MAPRE2, MAPT, MARCHF10, MARCHF2, MARCHF5, MARCHF6, MARCHF7, MARCHF8, MARCHF9, MARCKS, MARK1, MARK2, MARK3, MARK4, MARVELD1, MARVELD2,
MARVELD3, MASP2, MAST1, MAST2, MAST4, MASTL, MAT2A, MAT2B, MATCAP1, MATCAP2, MATK, MATR3, MAU2, MAVS, MAZ, MB21D2, MBD1, MBD2, MBD3, MBD3L1, MBD6, MBLAC2, MBNL1, MBNL3, MBOAT1,
MBOAT2, MBOAT7, MBP, MBTD1, MBTPS1, MCAM, MCAT, MCC, MCCC1, MCF2L, MCF2L2, MCFD2, MCIDAS, MCL1, MCM10, MCM2, MCM3AP, MCM4, MCM7, MCM9, MCMBP, MCOLN1, MCOLN2, MCOLN3, MCPH1,
MCRIP1, MCRIP2, MCTP1, MCUB, MCUR1, MDC1, MDFIC, MDGA1, MDK, MDM2, MEA1, MEAF6, MECOM, MECP2, MECR, MED10, MED12L, MED13L, MED14, MED15, MED16, MED25, MED26, MED29, MEF2A,
MEF2C, MEF2D, MEGF10, MEGF11, MEGF6, MEGF9, MEIS1, MEIS2, MELK, MELTF, MEMO1, MEPCE, MERTK, MESD, MESP1, MEST, MET, METAP1, METAP1D, METRN, METRNL, METTL1, METTL13, METTL15, METTL21A,
METTL23, METTL25B, METTL26, METTL5, METTL8, METTL9, MEX3A, MEX3B, MEX3C, MFAP3L, MFGE8, MFHAS1, MFN2, MFSD11, MFSD12, MFSD2A, MFSD6, MFSD8, MGA, MGAT1, MGAT4A, MGAT4B, MGAT5, MGAT5B, MGLL,
MGRN1, MGST3, MIA2, MIB1, MIB2, MICAL1, MICAL2, MICAL3, MICALL1, MICALL2, MICB, MICOS13, MICU2, MICU3, MIDEAS, MIDN, MIEF1, MIEF2, MIEN1, MIER1, MIER2, MIER3, MIF, MIF4GD, MIMS1,
MIMS2, MINAR1, MINDY2, MINK1, MINPP1, MIOS, MIPEP, MIPOL1, MIR1915HG, MIR9-1HG, MIS12, MIS18BP1, MISP3, MITF, MIX23, MKI67, MKKS, MKNK1, MKNK2, MKRN2, MKS1, MKX, MLEC, MLH3, MLLT1,
MLLT10, MLLT3, MLLT6, MLNR, MLST8, MLX, MLXIP, MLXIPL, MLYCD, MMD, MME, MMP11, MMP16, MMP2, MMS19, MMS22L, MN1, MND1, MNMIP1, MNS1, MNT, MNX1, MOAP1, MOB3A, MOB3B,
MOCOS, MOCS1, MOCS2, MORC3, MORF4L1, MORF4L2, MORN1, MORN3, MOSMO, MOSPD2, MOSPD3, MOXD1, MPC2, MPDZ, MPG, MPHOSPH6, MPHOSPH9, MPI, MPND, MPP3, MPPE1, MPPED1, MPPED2, MPRIP, MPST,
MPV17L2, MPZL1, MRAP2, MRAS, MRC2, MRFAP1, MRFAP1L1, MRGBP, MRI1, MRM1, MRM2, MRM3, MRNIP, MROH1, MROH8, MRPL11, MRPL12, MRPL14, MRPL15, MRPL20, MRPL33, MRPL34, MRPL36, MRPL38, MRPL39,
MRPL40, MRPL45, MRPL46, MRPL48, MRPL49, MRPL50, MRPL57, MRPL58, MRPL9, MRPS11, MRPS15, MRPS18B, MRPS2, MRPS23, MRPS24, MRPS25, MRPS27, MRPS31, MRPS33, MRPS34, MRPS6, MRPS7, MRTFA, MRTFB, MRTO4,
MSANTD2, MSANTD3, MSC, MSH3, MSH5, MSH6, MSI1, MSI2, MSL1, MSL2, MSL3, MSMO1, MSMP, MSRB1, MSRB3, MST1, MSX1, MSX2, MT-ND6, MT2A, MTA1, MTA3, MTAP, MTCH1, MTCH2,
MTCL1, MTCL2, MTCP1, MTDH, MTERF3, MTERF4, MTF1, MTF2, MTFP1, MTFR1L, MTFR2, MTG1, MTHFD1, MTHFD1L, MTHFD2, MTHFR, MTHFS, MTIF3, MTLN, MTM1, MTMR1, MTMR10, MTMR12, MTMR3, MTMR4,
MTMR7, MTNAP1, MTNR1B, MTR, MTRES1, MTRF1, MTRFR, MTRR, MTSS1, MTSS2, MTURN, MTUS1, MTUS2, MTX1, MUC1, MUTYH, MVB12A, MVD, MXD4, MXI1, MXRA7, MXRA8, MYADM, MYB, MYBL1,
MYBL2, MYC, MYCBP2, MYCL, MYG1, MYH10, MYH9, MYL11, MYL12A, MYL12B, MYL3, MYL5, MYL6B, MYO10, MYO18A, MYO19, MYO1B, MYO1C, MYO1E, MYO3A, MYO5A, MYO5B, MYO5C, MYO6, MYO9A,
MYO9B, MYOCD, MYORG, MYPOP, MYRF, MYRIP, MYZAP, MZF1, MZT1, MZT2A, MZT2B, N4BP2, N4BP3, NAA10, NAA16, NAA20, NAA25, NAA35, NAA38, NAA40, NAA50, NAA60, NAA80, NAAA, NAALADL2,
NAB1, NAB2, NABP1, NABP2, NACA, NACAD, NACC1, NACC2, NADK, NADK2, NAE1, NAGK, NAGLU, NAGPA, NAIF1, NALCN, NALF1, NAMPT, NANOS1, NANOS3, NANP, NAP1L1, NAP1L4, NAPA, NAPEPLD,
NAPRT, NARF, NAT14, NAV2, NAXE, NBEA, NBL1, NBN, NBPF1, NBPF15, NBPF3, NBPF9, NBR1, NCALD, NCAM1, NCAPD3, NCAPG2, NCAPH, NCAPH2, NCBP1, NCBP2, NCBP2AS2, NCK1, NCK2, NCKAP1,
NCKAP5L, NCKIPSD, NCLN, NCOA1, NCOA2, NCOA5, NCOA6, NCOA7, NCOR1, NCOR2, NCR3LG1, NDEL1, NDFIP1, NDFIP2, NDNF, NDOR1, NDRG1, NDRG2, NDRG3, NDRG4, NDST1, NDST2, NDST3, NDUFA10, NDUFA11,
NDUFA3, NDUFA6, NDUFAB1, NDUFAF3, NDUFAF6, NDUFB1, NDUFB10, NDUFB2, NDUFB6, NDUFB9, NDUFC2, NDUFC2-KCTD14, NDUFS2, NDUFS6, NDUFS7, NDUFV1, NDUFV2, NDUFV3, NEBL, NECAB1, NECAB2, NECAB3, NECAP1, NECTIN1, NEDD1,
NEDD4, NEDD4L, NEFL, NEFM, NEGR1, NEIL1, NEK1, NEK3, NEK5, NEK6, NEK7, NEK8, NEK9, NELFA, NELFB, NELFCD, NELFE, NELL2, NEMP1, NEMP2, NENF, NEO1, NETO2, NEU1, NEURL1,
NEURL1B, NEUROG1, NEUROG2, NEUROG3, NF1, NF2, NFASC, NFAT5, NFATC1, NFATC2, NFATC3, NFATC4, NFE2L1, NFE2L2, NFE2L3, NFIA, NFIB, NFIC, NFIX, NFKB1, NFKB2, NFKBIA, NFKBIB, NFKBID, NFKBIE,
NFKBIZ, NFRKB, NFS1, NFYB, NFYC, NGEF, NGF, NGFR, NGLY1, NHEJ1, NHERF1, NHERF2, NHLRC3, NHP2, NHS, NHSL1, NHSL3, NIBAN2, NIBAN3, NICOL1, NID1, NID2, NIFK, NIM1K, NINJ1,
NIP7, NIPA1, NIPA2, NIPAL1, NIPAL2, NIPAL4, NIPBL, NIPSNAP2, NIPSNAP3A, NIPSNAP3B, NISCH, NIT1, NKAIN1, NKAIN2, NKAIN4, NKAP, NKD1, NKD2, NKIRAS1, NKPD1, NKTR, NKX1-2, NKX2-1, NKX2-5, NKX6-1,
NKX6-2, NLGN1, NLGN2, NLK, NLRC5, NLRP14, NLRX1, NMD3, NME1, NME2, NME3, NME4, NME6, NMRAL1, NMRK1, NMT1, NMU, NNT, NOC2L, NOC3L, NOC4L, NOCT, NOD1, NOG, NOL11,
NOL12, NOL3, NOL4, NOL4L, NOL7, NOL8, NOM1, NOP14, NOP2, NOP56, NOP9, NOS1AP, NOSIP, NOTCH1, NOTUM, NOVA1, NOXA1, NOXO1, NPAS1, NPAS2, NPAS3, NPC1, NPEPPS, NPHP4, NPHS1,
NPL, NPLOC4, NPM1, NPNT, NPPB, NPPC, NPR3, NPTX1, NPTX2, NPTXR, NPW, NQO2, NR1D2, NR1H2, NR2C1, NR2C2, NR2F1, NR2F2, NR3C1, NR3C2, NR4A1, NR4A2, NR5A2, NR6A1, NRARP,
NRBF2, NRBP1, NRBP2, NRCAM, NREP, NRF1, NRG1, NRG2, NRG4, NRGN, NRN1, NRP1, NRP2, NRXN2, NRXN3, NSD1, NSD2, NSD3, NSG1, NSG2, NSL1, NSMAF, NSMCE3, NSMCE4A, NSMF,
NSRP1, NSUN2, NSUN6, NT5C, NT5C3A, NT5DC1, NT5DC2, NT5DC3, NT5E, NT5M, NTAN1, NTF3, NTHL1, NTM, NTMT1, NTN1, NTN3, NTN4, NTRK1, NTRK2, NTRK3, NTSR1, NUAK2, NUB1, NUBP2,
NUCB2, NUCLEOLIN, NUDC, NUDCD2, NUDT1, NUDT10, NUDT11, NUDT14, NUDT16L1, NUDT18, NUDT2, NUDT4, NUDT4B, NUDT5, NUDT6, NUDT8, NUMA1, NUMBL, NUP133, NUP153, NUP155, NUP188, NUP210, NUP214, NUP42,
NUP43, NUP50, NUP54, NUP58, NUP62, NUP85, NUP88, NUS1, NUSAP1, NUTF2, NXF1, NXN, NXPE3, NXPH3, NXPH4, NXT1, NYAP1, OAF, OAT, OAZ1, OAZ3, OBI1, OBSL1, OCC1, OCEL1,
OCLN, ODAD2, ODAD3, ODC1, ODF2, ODR4, OGDHL, OGFOD1, OGFOD2, OGFOD3, OGFR, OGG1, OGT, OLA1, OLFM1, OLFM2, OLFML2A, OLFML2B, OLIG1, OLIG2, OMA1, ONECUT1, OPA1, OPA3, OPN3,
OPRD1, OPRL1, OPTN, ORAI1, ORAI2, ORAI3, ORC3, ORC5, ORC6, ORMDL1, ORMDL3, OSBP2, OSBPL10, OSBPL11, OSBPL1A, OSBPL2, OSBPL3, OSBPL5, OSBPL6, OSBPL8, OSBPL9, OSCAR, OSER1, OSGEP, OSGIN2,
OSMR, OSR2, OST4, OSTC, OSTF1, OSTM1, OTUD1, OTUD4, OTUD5, OTUD6B, OTUD7A, OTUD7B, OTULINL, OTX1, OVOL2, OXCT1, OXGR1, OXNAD1, OXR1, OXSM, OXSR1, P2RX2, P2RX4, P3H2, P3H3,
P3H4, P4HB, P4HTM, PA2G4, PAAF1, PAAT, PABIR1, PABIR2, PABPC1, PABPC1L, PABPC4, PACC1, PACRG, PACS1, PACS2, PACSIN1, PACSIN2, PACSIN3, PAF1, PAFAH1B1, PAFAH1B3, PAFAH2, PAG1, PAICS, PAIP1,
PAIP2, PAK1, PAK1IP1, PAK4, PAK5, PAK6, PALB2, PALD1, PALLD, PALM2AKAP2, PALM3, PALS1, PALS2, PAM, PAM16, PAN3, PANK1, PANK2, PANK3, PANK4, PANX1, PANX2, PAOX, PAPSS1, PAPSS2,
PAQR3, PAQR4, PAQR5, PAQR8, PAQR9, PARD3, PARD3B, PARD6A, PARD6B, PARD6G, PARK7, PARM1, PARN, PARP1, PARP10, PARP12, PARP16, PARP2, PARP4, PARP6, PARP8, PARP9, PARS2, PARVB, PASK,
PATJ, PATL1, PATZ1, PAWR, PAX1, PAX2, PAX6, PAXBP1, PAXIP1, PAXX, PBK, PBRM1, PBX3, PBX4, PC, PCBD1, PCBD2, PCBP1, PCBP2, PCBP3, PCBP4, PCCB, PCDH1, PCDH7, PCDH9,
PCDHAC1, PCDHGC3, PCGF2, PCGF3, PCGF5, PCGF6, PCID2, PCIF1, PCK2, PCM1, PCMT1, PCMTD1, PCMTD2, PCNA, PCNT, PCNX1, PCNX4, PCOLCE2, PCSK1N, PCSK2, PCSK4, PCSK5, PCSK6, PCSK7, PCYOX1,
PCYOX1L, PCYT1A, PCYT2, PDCD2, PDCD2L, PDCD4, PDCD5, PDCD6IP, PDCL3, PDE10A, PDE1B, PDE2A, PDE3A, PDE3B, PDE4A, PDE4B, PDE4D, PDE5A, PDE7A, PDE8A, PDE8B, PDF, PDGFA, PDGFC, PDGFD,
PDHA1, PDHX, PDIA3, PDIA5, PDIA6, PDIK1L, PDK1, PDK2, PDK3, PDLIM1, PDLIM3, PDLIM5, PDPK1, PDPN, PDPR, PDRG1, PDS5A, PDS5B, PDSS1, PDXDC1, PDXK, PDXP, PDZD11, PDZD2, PDZD4,
PDZD8, PDZRN3, PEDS1, PEDS1-UBE2V1, PELI2, PELI3, PELP1, PEMT, PER1, PER2, PER3, PERP, PES1, PET117, PEX10, PEX11G, PEX26, PEX3, PEX39, PEX5L, PFAS, PFDN2, PFDN4, PFKFB3, PFKL,
PFKP, PFN1, PFN2, PFN4, PGAM1, PGAM5, PGAP1, PGAP4, PGBD1, PGBD2, PGBD5, PGCKA1, PGD, PGGHG, PGK1, PGLS, PGM1, PGM2, PGM2L1, PGM3, PGM5, PGP, PGPEP1, PGR, PGRMC2,
PGS1, PHACTR2, PHB1, PHB2, PHC2, PHETA1, PHF1, PHF10, PHF12, PHF13, PHF14, PHF19, PHF2, PHF21A, PHF21B, PHF23, PHF24, PHF3, PHF5A, PHF6, PHF7, PHF8, PHIP, PHKA1, PHLDA1,
PHLDA2, PHLDA3, PHLDB1, PHLDB3, PHLPP2, PHOSPHO2, PHPT1, PHRF1, PHTF1, PHTF2, PHYH, PHYHIPL, PHYKPL, PI4K2A, PI4K2B, PI4KA, PIANP, PIAS1, PIAS2, PIAS3, PIAS4, PICALM, PIDD1, PIERCE1, PIEZO1,
PIEZO2, PIGA, PIGH, PIGP, PIGQ, PIGU, PIGW, PIGX, PIGZ, PIK3AP1, PIK3C2B, PIK3CA, PIK3CB, PIK3CD, PIK3IP1, PIK3R1, PIK3R2, PIK3R3, PIKFYVE, PIM1, PIM2, PIM3, PIMREG, PIN1, PINK1,
PINX1, PIP4K2A, PIP4K2B, PIP5K1B, PIP5K1C, PIPOX, PISD, PITHD1, PITPNA, PITPNB, PITPNC1, PITPNM1, PITPNM3, PITX1, PITX2, PITX3, PIWIL4, PJVK, PKD1, PKD2, PKD2L2, PKDCC, PKIA, PKIB, PKIG,
PKM, PKMYT1, PKN1, PKN3, PKNOX1, PKP2, PKP4, PLA2G12A, PLA2G6, PLAAT1, PLAC8, PLAG1, PLAGL2, PLAU, PLAUR, PLCB1, PLCB4, PLCD3, PLCG1, PLCG2, PLCL1, PLCL2, PLCXD2, PLD1, PLD2,
PLD3, PLD5, PLD6, PLEC, PLEKHA1, PLEKHA2, PLEKHA5, PLEKHA7, PLEKHA8, PLEKHB2, PLEKHF1, PLEKHF2, PLEKHG1, PLEKHG2, PLEKHG3, PLEKHG4, PLEKHG4B, PLEKHG5, PLEKHH1, PLEKHH2, PLEKHH3, PLEKHJ1, PLEKHM2, PLEKHO1, PLGRKT,
PLK2, PLK3, PLK5, PLOD1, PLOD2, PLP2, PLPBP, PLPP1, PLPP2, PLPP4, PLPP5, PLS1, PLSCR1, PLSCR3, PLSCR4, PLXDC2, PLXNA2, PLXNA3, PLXNA4, PLXNB1, PLXNB2, PLXNC1, PLXND1, PM20D2, PMAIP1,
PMEPA1, PMM1, PMP22, PMPCA, PMS1, PMS2, PMVK, PNKD, PNMA2, PNMT, PNN, PNP, PNPLA3, PNPLA6, PNPLA7, PNPLA8, PNPT1, PNRC1, PNRC2, POC1A, POC1B, PODXL2, POFUT1, POFUT3, POFUT4,
POGK, POGLUT1, POGLUT3, POLA1, POLA2, POLD1, POLD2, POLD3, POLDIP3, POLE3, POLE4, POLG, POLH, POLM, POLN, POLR1B, POLR1D, POLR1E, POLR2A, POLR2B, POLR2D, POLR2E, POLR2F, POLR2H, POLR2I,
POLR2L, POLR2M, POLR3B, POLR3C, POLR3E, POLR3G, POLR3H, POLR3K, POM121, POM121C, POMGNT2, POMK, POMP, POMT1, PON2, POP4, POP7, POPDC1, POPDC3, POR, PORCN, POU2F1, POU2F2, POU3F1, POU3F2,
POU3F3, POU4F1, POU4F3, PPA1, PPA2, PPAN, PPARA, PPARG, PPARGC1B, PPAT, PPCDC, PPCS, PPDPF, PPFIA1, PPFIA3, PPFIA4, PPHLN1, PPIA, PPIB, PPIC, PPIE, PPIF, PPIL2, PPIL4, PPIL6,
PPL, PPM1A, PPM1D, PPM1E, PPM1G, PPM1H, PPM1J, PPM1K, PPM1L, PPM1M, PPM1N, PPOX, PPP1CA, PPP1CB, PPP1CC, PPP1R10, PPP1R12A, PPP1R12C, PPP1R13B, PPP1R14A, PPP1R14C, PPP1R16A, PPP1R16B, PPP1R1A, PPP1R2,
PPP1R26, PPP1R37, PPP1R3B, PPP1R3D, PPP1R3E, PPP1R3F, PPP1R7, PPP1R8, PPP1R9A, PPP2R2A, PPP2R2C, PPP2R2D, PPP2R3A, PPP2R3B, PPP2R5A, PPP2R5C, PPP3CC, PPP3R1, PPP4R1, PPP4R2, PPP4R3A, PPP4R3B, PPP4R4, PPP5C, PPP5D1P,
PPP6R1, PPP6R2, PPRC1, PPT1, PPT2, PRADC1, PRAG1, PRC1, PRDM10, PRDM11, PRDM15, PRDM16, PRDM2, PRDM4, PRDM5, PRDX1, PRDX2, PRDX3, PRDX4, PRDX5, PRDX6, PREB, PRELID1, PRELID2, PRELID3A,
PRELID3B, PREP, PREPL, PREX1, PREX2, PRICKLE1, PRICKLE2, PRICKLE3, PRIM1, PRIMA1, PRIMPOL, PRKAA1, PRKAB2, PRKACA, PRKACB, PRKAG2, PRKAR1A, PRKAR1B, PRKAR2A, PRKAR2B, PRKCA, PRKCD, PRKCE, PRKCH, PRKCI,
PRKCQ, PRKCSH, PRKCZ, PRKD1, PRKD3, PRKDC, PRKG1, PRKG2, PRKRA, PRKRIP1, PRMT2, PRMT2IP, PRMT3, PRMT6, PRMT7, PRMT9, PRNP, PROK2, PROKR1, PROS1, PROSER1, PROSER2, PROSER3, PROX1, PRPF40A,
PRPF6, PRPF8, PRPH, PRPSAP1, PRR12, PRR14L, PRR15, PRR16, PRR19, PRR29, PRR3, PRR35, PRR36, PRR5, PRR5-ARHGAP8, PRR5L, PRR7, PRRC1, PRRG4, PRRT1, PRRT2, PRRT3, PRRT4, PRRX2, PRSS12,
PRSS23, PRSS27, PRSS56, PRTFDC1, PRTG, PRUNE2, PRXL2A, PRXL2B, PRXL2C, PSCA, PSD, PSD2, PSD3, PSEN2, PSENEN, PSIP1, PSMA1, PSMA7, PSMB6, PSMB9, PSMC3, PSMC3IP, PSMC4, PSMD11, PSMD2,
PSMD3, PSMD8, PSME3, PSME3IP1, PSMF1, PSMG1, PSMG2, PSMG3, PSMG4, PSPH, PSRC1, PSTK, PSTPIP2, PTAR1, PTBP1, PTBP2, PTBP3, PTCD1, PTCH1, PTCH2, PTDSS1, PTDSS2, PTEN, PTGER2, PTGES2,
PTGES3, PTGES3L, PTGFR, PTGFRN, PTGR2, PTGR3, PTGS2, PTH1R, PTHLH, PTK2, PTK2B, PTK7, PTMA, PTMS, PTOV1, PTP4A1, PTP4A2, PTP4A3, PTPA, PTPDC1, PTPMT1, PTPN1, PTPN11, PTPN12, PTPN13,
PTPN14, PTPN18, PTPN21, PTPN23, PTPN3, PTPN5, PTPN9, PTPRA, PTPRB, PTPRD, PTPRE, PTPRF, PTPRG, PTPRJ, PTPRK, PTPRN2, PTPRO, PTPRS, PTPRU, PTPRZ1, PTRHD1, PTS, PTTG1IP, PUDP, PUF60,
PUM1, PUM2, PURA, PURB, PURG, PUS1, PUS7, PUSL1, PVALB, PVR, PWWP2A, PWWP2B, PWWP3A, PXDC1, PXMP4, PXN, PXT1, PXYLP1, PYCR1, PYCR2, PYCR3, PYGL, PYGO1, PYGO2, QDPR,
QKI, QNG1, QPCT, QRFPR, QRICH1, QRSL1, QSER1, QSOX1, QTGAL, QTMAN, R3HCC1, R3HCC1L, R3HDM2, RAB10, RAB11A, RAB11B, RAB11FIP2, RAB11FIP3, RAB11FIP4, RAB11FIP5, RAB12, RAB14, RAB15, RAB18, RAB20,
RAB21, RAB23, RAB24, RAB27A, RAB28, RAB2A, RAB30, RAB31, RAB34, RAB35, RAB39A, RAB3C, RAB3IL1, RAB3IP, RAB40B, RAB40C, RAB4A, RAB4B, RAB5C, RAB5IF, RAB6A, RAB6B, RAB8A, RAB9A, RAB9B
